# autosomal recessive nonsyndromic deafness 104

Organism: Rattus norvegicus
Source: Alliance of Genome Resources disease annotations
Evidence codes: IEA electronic annotation

An autosomal recessive nonsyndromic deafness that has material basis in mutation in the FAM65B gene on chromosome 6p22.

Associated genes (1):
- Ripor2 (RHO family interacting cell polarization regulator 2): implicated via orthology, IEA based on RIPOR2 (Hsa)

Identifier: DOID:0110465
Synonyms: autosomal recessive deafness 104; DEAFNESS, AUTOSOMAL RECESSIVE 104; DFNB104
Parent terms: is a autosomal recessive nonsyndromic deafness
